GO term: arginine-tRNA ligase activity
Species: Bos taurus
Database: Gene Ontology annotations
Description: Catalysis of the reaction: ATP + L-arginine + tRNA(Arg) = AMP + diphosphate + L-arginyl-tRNA(Arg).
Identifier: GO:0004814
Synonyms: arginyl-tRNA synthetase activity
Parent terms: is a aminoacyl-tRNA ligase activity
Aspect: molecular function
Evidence codes: IBA biological aspect of ancestor; IEA electronic annotation; ISS sequence or structural similarity

Genes annotated directly (3):
- RARS1 (arginyl-tRNA synthetase 1): enables, IEA; ISS; IBA
- DALRD3 (DALR anticodon binding domain containing 3): enables, IEA
- RARS2 (arginyl-tRNA synthetase 2, mitochondrial): enables, IEA; ISS; IBA
